Organism: Mus musculus
Source: miEAA, GO Annotations indirect mature

microRNAs (131):
mmu-miR-425-5p, mmu-miR-5135, mmu-miR-1897-5p, mmu-miR-741-3p, mmu-miR-3097-3p, mmu-miR-505-5p, mmu-miR-505-3p, mmu-miR-1843a-5p, mmu-miR-875-3p, mmu-miR-431-5p, mmu-miR-3097-5p, mmu-miR-10b-5p, mmu-miR-211-5p, mmu-miR-342-3p, mmu-miR-3070-3p, mmu-miR-490-3p, mmu-miR-324-3p, mmu-miR-466l-5p, mmu-miR-3473d, mmu-miR-452-3p, mmu-miR-1193-3p, mmu-miR-5113, mmu-miR-194-5p, mmu-miR-181a-5p, mmu-miR-5099,
mmu-miR-129-5p, mmu-miR-1946a, mmu-miR-132-3p, mmu-miR-1b-5p, mmu-miR-136-5p, mmu-miR-495-3p, mmu-miR-298-5p, mmu-miR-5134-5p, mmu-miR-363-5p, mmu-miR-882, mmu-miR-466h-3p, mmu-miR-340-5p, mmu-miR-743a-3p, mmu-miR-124-3p, mmu-miR-139-5p, mmu-miR-370-3p, mmu-miR-342-5p, mmu-miR-34b-5p, mmu-miR-455-3p, mmu-miR-466m-3p, mmu-miR-706, mmu-miR-185-5p, mmu-miR-29a-3p, mmu-miR-378b, mmu-miR-500-3p,
mmu-miR-204-5p, mmu-miR-466c-3p, mmu-miR-669e-5p, mmu-miR-326-3p, mmu-miR-466k, mmu-miR-694, mmu-miR-301b-3p, mmu-miR-26a-5p, mmu-miR-883a-3p, mmu-miR-3569-3p, mmu-miR-421-3p, mmu-miR-3067-5p, mmu-miR-331-5p, mmu-miR-665-3p, mmu-miR-883a-5p, mmu-miR-466p-3p, mmu-miR-466o-3p, mmu-miR-883b-3p, mmu-miR-1199-5p, mmu-miR-330-5p, mmu-miR-760-5p, mmu-miR-188-5p, mmu-miR-466d-5p, mmu-miR-1929-5p, mmu-miR-223-3p,
mmu-miR-5119, mmu-miR-669k-3p, mmu-miR-10a-5p, mmu-miR-362-5p, mmu-miR-9-5p, mmu-miR-327, mmu-miR-297a-5p, mmu-miR-16-5p, mmu-miR-331-3p, mmu-miR-759, mmu-miR-499-3p, mmu-let-7b-5p, mmu-miR-99b-5p, mmu-miR-5126, mmu-miR-743b-3p, mmu-miR-362-3p, mmu-miR-3473c, mmu-miR-876-5p, mmu-miR-541-5p, mmu-miR-3070-2-3p, mmu-miR-24-3p, mmu-miR-1192, mmu-miR-19b-3p, mmu-miR-15a-5p, mmu-miR-290a-5p,
mmu-miR-758-3p, mmu-miR-873a-5p, mmu-miR-3089-5p, mmu-miR-377-3p, mmu-miR-434-3p, mmu-miR-683, mmu-miR-1195, mmu-miR-804, mmu-miR-466i-5p, mmu-miR-329-3p, mmu-miR-669h-3p, mmu-miR-3473a, mmu-miR-466b-3p, mmu-miR-149-5p, mmu-miR-692, mmu-miR-292a-5p, mmu-miR-212-3p, mmu-miR-466i-3p, mmu-miR-1967, mmu-miR-30e-5p, mmu-miR-709, mmu-miR-7b-5p, mmu-miR-3082-5p, mmu-miR-546, mmu-miR-717,
mmu-miR-17-5p, mmu-miR-666-3p, mmu-miR-501-3p, mmu-miR-674-5p, mmu-miR-5098, mmu-miR-339-5p

microRNA set: endomembrane system (GO:0012505)
